Organism: Homo sapiens
Source: singleCellBase
Tissue: Lung

Markers, PMID 31935371 (1):
CA4

Cell type: Capillaries, Lung
Papers: An Integrated Gene Expression Landscape Profiling Approach to Identify Lung Tumor Endothelial cells Heterogeneity and Angiogenic Candidates
